Organism: Gallus gallus
Source: Gene Ontology annotations
Aspect: biological process
Evidence codes: IBA biological aspect of ancestor; IEA electronic annotation; ISS sequence or structural similarity

Genes annotated directly (8):
- COQ2 (coenzyme Q2, polyprenyltransferase): involved in, IBA; IEA
- COQ5 (coenzyme Q5, methyltransferase): involved in, IBA; IEA; ISS
- COQ6 (coenzyme Q6, monooxygenase): involved in, IEA
- COQ8A (coenzyme Q8A): involved in, IBA; IEA
- NDUFA9: involved in, IBA
- PDSS1 (prenyl (decaprenyl) diphosphate synthase, subunit 1): involved in, IEA
- RTN4IP1 (reticulon 4 interacting protein 1): involved in, IBA; IEA
- UBIAD1 (UbiA prenyltransferase domain containing 1): involved in, ISS; IEA

Genes annotated directly: involved in, IEA; IBA (4):
COQ3, COQ4, COQ7, COQ9

GO term: ubiquinone biosynthetic process
The chemical reactions and pathways resulting in the formation of ubiquinone, a lipid-soluble electron-transporting coenzyme.
Identifier: GO:0006744
Synonyms: coenzyme Q biosynthesis; coenzyme Q biosynthetic process; ubiquinone anabolism; ubiquinone biosynthesis; ubiquinone formation; ubiquinone synthesis
Parent terms: is a ubiquinone metabolic process; is a quinone biosynthetic process
